Arterial thrombosis
Homo sapiens, Enrichr library DisGeNET

Set type: genes associated with a disease
Resource: https://www.disgenet.org

Genes (10):
- CALR (calreticulin)
- CBS (cystathionine beta-synthase)
- FCGR2C (Fc gamma receptor IIc (gene/pseudogene))
- JAK2 (Janus kinase 2)
- MPL (MPL proto-oncogene, thrombopoietin receptor)
- PROS1 (protein S)
- SH2B3 (SH2B adaptor protein 3)
- TET2 (tet methylcytosine dioxygenase 2)
- THPO (thrombopoietin)
- TP53 (tumor protein p53)
